RETINAL DYSTROPHY AND IRIS COLOBOMA WITH OR WITHOUT CONGENITAL CATARACT
Rattus norvegicus, Rat Genome Database disease ontology annotations

Identifier: DOID:9001283
Synonyms: RDICC; RETINAL DYSTROPHY AND IRIS COLOBOMA WITH OR WITHOUT CATARACT
Parent terms: is a coloboma; is a cataract; is a fundus dystrophy
Evidence codes: ISO sequence orthology

Genes annotated directly (1):
- Mir204 (microRNA 204): ISO from OMIM
